Gene set: TG(20:3(5Z,8Z,11Z)/18:4(6Z,9Z,12Z,15Z)/22:4(7Z,10Z,13Z,16Z))
Species: Homo sapiens
Database: Harmonizome dataset HMDB Metabolites of Enzymes
Link: http://www.hmdb.ca/metabolites/HMDB51310
Set type: metabolite
Association: protein-metabolite associations by manual literature curation
Measurement: association by literature curation

Genes (34):
- APOA1 (apolipoprotein A1)
- APOA4 (apolipoprotein A4)
- APOA5 (apolipoprotein A5)
- APOB (apolipoprotein B)
- APOC3 (apolipoprotein C3)
- APOE (apolipoprotein E)
- CD36 (CD36 molecule (CD36 blood group))
- CEL (carboxyl ester lipase)
- CES1 (carboxylesterase 1)
- CETP (cholesteryl ester transfer protein)
- CPT1A (carnitine palmitoyltransferase 1A)
- CPT1B (carnitine palmitoyltransferase 1B)
- CPT2 (carnitine palmitoyltransferase 2)
- DGAT1 (diacylglycerol O-acyltransferase 1)
- DGAT2 (diacylglycerol O-acyltransferase 2)
- LIPA (lipase A, lysosomal acid type)
- LIPC (lipase C, hepatic type)
- LIPE (lipase E, hormone sensitive type)
- LIPF (lipase F, gastric type)
- LIPG (lipase G, endothelial type)
- LPL (lipoprotein lipase)
- MGLL (monoglyceride lipase)
- MOGAT1 (monoacylglycerol O-acyltransferase 1)
- MOGAT2 (monoacylglycerol O-acyltransferase 2)
- MOGAT3 (monoacylglycerol O-acyltransferase 3)
- MTTP (microsomal triglyceride transfer protein)
- P4HB (prolyl 4-hydroxylase subunit beta)
- PLB1 (phospholipase B1)
- PNLIP (pancreatic lipase)
- PNLIPRP1 (pancreatic lipase related protein 1)
- PNLIPRP2 (pancreatic lipase related protein 2 (gene/pseudogene))
- PNPLA3 (patatin like domain 3, 1-acylglycerol-3-phosphate O-acyltransferase)
- PNPLA4 (patatin like domain 4, phospholipase and triacylglycerol lipase)
- SLC27A1 (solute carrier family 27 member 1)
